GO term: histone H3K18 deacetylase activity, NAD-dependent
Species: Gallus gallus
Database: Gene Ontology annotations
Description: Catalysis of the reaction: histone H3 N6-acetyl-L-lysine (position 18) + NAD+ + H2O = histone H3 L-lysine (position 18) + 2''-O-acetyl-ADP-D-ribose + nicotinamide. This reaction transfers an acetyl group attached to a lysine residue in H3K18 to NAD, producing nicotinamide.
Identifier: GO:0097372
Synonyms: NAD-dependent histone deacetylase activity (H3-K18 specific); NAD-dependent histone H3-K18 deacetylase activity; NAD-dependent histone H3K18 deacetylase activity
Parent terms: is a histone deacetylase activity, NAD-dependent; is a histone H3K deacetylase activity
Aspect: molecular function
Evidence codes: IEA electronic annotation

Genes annotated directly (1):
- PCYT2 (phosphate cytidylyltransferase 2, ethanolamine): enables, IEA
